Organism: Homo sapiens
Source: Human Phenotype Ontology gene annotations

Genes with this phenotype in their diseases (1):
- SLC1A1 (solute carrier family 1 member 1): dicarboxylic aminoaciduria (OMIM:222730, 2/2); Dicarboxylic aminoaciduria (ORPHA:2195, very frequent)

Phenotype: Aspartic aciduria
A increased concentration of aspartic acid in the urine.
Identifier: HP:0032401
Parent terms: is a Increased aspartate family amino acid level in urine
